positive regulation of type II interferon-mediated signaling pathway
Macaca mulatta, Gene Ontology annotations

Any process that increases the rate, frequency or extent of an interferon-gamma-mediated signaling pathway.

Identifier: GO:0060335
Synonyms: positive regulation of immune interferon-mediated signaling pathway; positive regulation of interferon-gamma-mediated signalling pathway
Parent terms: is a positive regulation of cytokine-mediated signaling pathway; is a positive regulation of response to type II interferon; is a regulation of type II interferon-mediated signaling pathway
Regulates: positively regulates type II interferon-mediated signaling pathway
Aspect: biological process
Evidence codes: IBA biological aspect of ancestor; IEA electronic annotation

Genes annotated directly (2):
- NLRC5 (NLR family CARD domain containing 5): involved in, IBA; IEA
- PARP9 (poly(ADP-ribose) polymerase family member 9): involved in, IBA; IEA
